Organism: Homo sapiens
Source: TransmiR v3, ChIP-seq

Level 1: binding at a predicted promoter (100):
- hsa-mir-12136
- hsa-mir-3648-2
- hsa-mir-4638
- hsa-mir-181c
- hsa-mir-7845
- hsa-mir-6511a-2
- hsa-mir-6077
- hsa-mir-3180-3
- hsa-mir-4439
- hsa-mir-3143
- hsa-mir-4741
- hsa-mir-6529
- hsa-mir-3188
- hsa-mir-4797
- hsa-mir-197
- hsa-mir-6770-2
- hsa-mir-5188
- hsa-mir-5693
- hsa-mir-7112
- hsa-mir-3661
- hsa-mir-564
- hsa-mir-12114
- hsa-mir-4674
- hsa-mir-181d
- hsa-mir-12127
- hsa-mir-3180-5
- hsa-mir-4514
- hsa-mir-12119
- hsa-mir-4690
- hsa-mir-6796
- hsa-mir-378i
- hsa-mir-12122
- hsa-mir-3180-2
- hsa-mir-8089
- hsa-mir-3155a
- hsa-mir-5004
- hsa-mir-6859-2
- hsa-mir-4734
- hsa-mir-10393
- hsa-mir-190a
- hsa-mir-3153
- hsa-mir-2355
- hsa-mir-3180-1
- hsa-mir-1470
- hsa-mir-10394
- hsa-mir-548o
- hsa-mir-1225
- hsa-mir-4800
- hsa-mir-6090
- hsa-mir-1296
- hsa-mir-4425
- hsa-mir-4522
- hsa-mir-3921
- hsa-mir-7846
- hsa-mir-548f-3
- hsa-mir-10396a
- hsa-mir-4441
- hsa-mir-1302-10
- hsa-mir-6755
- hsa-mir-661
- hsa-mir-1302-3
- hsa-mir-10397
- hsa-mir-4515
- hsa-mir-1302-2
- hsa-mir-5787
- hsa-mir-3190
- hsa-mir-555
- hsa-mir-1537
- hsa-mir-1234
- hsa-mir-1271
- hsa-mir-210
- hsa-mir-5584
- hsa-mir-4530
- hsa-mir-658
- hsa-mir-219a-1
- hsa-mir-4493
- hsa-mir-10392
- hsa-mir-3198-2
- hsa-mir-4487
- hsa-mir-3681
- hsa-mir-10395
- hsa-mir-2467
- hsa-mir-640
- hsa-mir-4746
- hsa-mir-7978
- hsa-mir-4726
- hsa-mir-3678
- hsa-mir-1843
- hsa-mir-10400
- hsa-mir-6073
- hsa-mir-1538
- hsa-mir-4440
- hsa-mir-4511
- hsa-mir-639
- hsa-mir-4751
- hsa-mir-4672
- hsa-mir-4496
- hsa-mir-4754
- hsa-mir-3184
- hsa-mir-5087

Level 2: binding at a promoter supported by high-throughput data (229):
hsa-mir-4688, hsa-mir-1914, hsa-mir-92a-1, hsa-mir-877, hsa-mir-5000, hsa-mir-6801, hsa-mir-6787, hsa-mir-4745, hsa-mir-6753, hsa-mir-4657, hsa-mir-548ac, hsa-mir-6511a-1, hsa-mir-6840, hsa-mir-638, hsa-mir-4651, hsa-mir-6832, hsa-mir-623, hsa-mir-6774, hsa-mir-671, hsa-mir-4523, hsa-mir-6893, hsa-mir-4644, hsa-mir-607, hsa-mir-6070, hsa-mir-4779,
hsa-mir-5001, hsa-mir-324, hsa-mir-4646, hsa-mir-7106, hsa-mir-3142, hsa-mir-616, hsa-mir-659, hsa-mir-1292, hsa-mir-5192, hsa-mir-6835, hsa-mir-6514, hsa-mir-6837, hsa-mir-6125, hsa-mir-4633, hsa-mir-3917, hsa-mir-155, hsa-mir-4722, hsa-mir-24-2, hsa-mir-6729, hsa-mir-6844, hsa-mir-491, hsa-mir-6852, hsa-mir-548e, hsa-mir-5690, hsa-mir-3659,
hsa-mir-6882, hsa-mir-6803, hsa-mir-320a, hsa-mir-4519, hsa-mir-4648, hsa-mir-30e, hsa-mir-6766, hsa-mir-558, hsa-mir-583, hsa-mir-1909, hsa-mir-454, hsa-mir-7851, hsa-mir-4673, hsa-mir-3157, hsa-mir-6848, hsa-mir-3179-4, hsa-mir-3662, hsa-mir-6512, hsa-mir-4668, hsa-mir-6861, hsa-mir-3912, hsa-mir-1278, hsa-mir-3615, hsa-mir-4315-1, hsa-mir-30c-1,
hsa-mir-762, hsa-mir-8072, hsa-mir-940, hsa-mir-6748, hsa-mir-3128, hsa-mir-6751, hsa-mir-5090, hsa-mir-3179-1, hsa-mir-6767, hsa-mir-630, hsa-mir-6779, hsa-mir-4786, hsa-mir-33a, hsa-mir-1244-1, hsa-mir-6780a, hsa-mir-4308, hsa-mir-4467, hsa-mir-4449, hsa-mir-6856, hsa-mir-6775, hsa-mir-6853, hsa-mir-17, hsa-mir-4738, hsa-mir-6793, hsa-mir-5695,
hsa-mir-3680-2, hsa-let-7a-1, hsa-mir-4723, hsa-mir-18a, hsa-mir-6859-1, hsa-mir-6741, hsa-mir-19a, hsa-mir-636, hsa-mir-7111, hsa-mir-4685, hsa-mir-581, hsa-mir-1293, hsa-mir-6838, hsa-mir-23a, hsa-mir-3680-1, hsa-mir-6819, hsa-mir-3181, hsa-mir-3064, hsa-mir-1288, hsa-mir-4666a, hsa-mir-4434, hsa-mir-1294, hsa-mir-6807, hsa-mir-4504, hsa-mir-6804,
hsa-mir-4748, hsa-mir-4782, hsa-mir-5096, hsa-mir-939, hsa-mir-6869, hsa-mir-548ar, hsa-mir-647, hsa-mir-301a, hsa-mir-6770-3, hsa-mir-6759, hsa-mir-3175, hsa-mir-140, hsa-mir-4774, hsa-mir-27a, hsa-mir-4720, hsa-mir-5047, hsa-mir-4632, hsa-mir-6821, hsa-mir-4498, hsa-mir-664a, hsa-mir-32, hsa-mir-937, hsa-let-7f-1, hsa-mir-4639, hsa-mir-6731,
hsa-mir-576, hsa-mir-6881, hsa-mir-6762, hsa-mir-20a, hsa-mir-4459, hsa-mir-6826, hsa-mir-4804, hsa-mir-6850, hsa-mir-19b-1, hsa-mir-3677, hsa-mir-1302-11, hsa-mir-3127, hsa-mir-550a-2, hsa-mir-4482, hsa-mir-146a, hsa-mir-3653, hsa-mir-4422, hsa-mir-7161, hsa-mir-612, hsa-mir-423, hsa-let-7d, hsa-mir-625, hsa-mir-4647, hsa-mir-4315-2, hsa-mir-5089,
hsa-mir-142, hsa-mir-1291, hsa-mir-6732, hsa-mir-4485, hsa-mir-2909, hsa-mir-6802, hsa-mir-3944, hsa-mir-3910-2, hsa-mir-425, hsa-mir-103a-2, hsa-mir-1248, hsa-mir-3150a, hsa-mir-4306, hsa-mir-4755, hsa-mir-590, hsa-mir-5697, hsa-mir-1825, hsa-mir-4761, hsa-mir-6770-1, hsa-mir-6734, hsa-mir-4775, hsa-let-7i, hsa-mir-6866, hsa-mir-548k, hsa-let-7g,
hsa-mir-103a-1, hsa-mir-7705, hsa-mir-3652, hsa-mir-544b, hsa-mir-1343, hsa-mir-4292, hsa-mir-6797, hsa-mir-4506, hsa-mir-3121, hsa-mir-3605, hsa-mir-1304, hsa-mir-6511b-1, hsa-mir-6859-3, hsa-mir-637, hsa-mir-3146, hsa-mir-191, hsa-mir-6849, hsa-mir-3138, hsa-mir-6515, hsa-mir-6805, hsa-mir-1302-4, hsa-mir-548j, hsa-mir-3614, hsa-mir-4512, hsa-mir-185,
hsa-mir-3177, hsa-mir-593, hsa-mir-1539, hsa-mir-6079

Transcription factor: REL (REL proto-oncogene, NF-kB subunit)
